Compartment B2A in MM sorted clean
Homo sapiens, Enrichr library Enrichr Users Contributed Lists 2020

Set type: gene lists contributed by users
Resource: https://maayanlab.cloud/Enrichr

Genes (612):
CLEC18B, OR4F4, SH3BP4, HS6ST3, TBL1Y, PRDM5, ERICH1, USP17L19, FAM47B, FAM3C, NSDHL, LILRA4, FXR1, LILRB2, TFPT, TAAR9, SPATA31A1, ANKRD50, SLC47A2, FGFR2, GPR63, P2RY12, CSGALNACT1, VTA1, MIR493,
NKX3-2, CTAGE9, LILRA1, MAGEA12, KLHL32, FMNL2, RND3, PARVA, KIRREL3, SPATA31A6, TAAR6, COPB1, SOX2-OT, SALL3, OR4F5, CREM, KCTD12, DEFB4A, DYRK2, LAIR2, ZC3H15, TBK1, LILRB1, ASB4, ZW10,
SPATA31E1, FAM209A, USP22, USP17L26, MIR381, FBXO31, CXCL6, FXYD4, CDK20, KLF9, RAD51AP2, MIR496, PRSS2, MICAL2, MAP3K7, VPS37A, TMPRSS11D, BMP7, CSGALNACT2, FAM47C, PPP1R12A, USP17L13, MIR543, TTYH1, OR1D2,
PLEKHA8P1, MAGEA6, ZCRB1, WFDC1, CDC42EP5, FOXD4L3, FAM47DP, MS4A6A, RAE1, RBM7, F8A1, CCNK, ALLC, LAIR1, RASGEF1B, ARL6, MAP4K3, MGP, MEG8, BARX2, TRIML2, KLF5, LILRB5, TMEM18, SYNDIG1,
DEFB107A, TMEFF1, DLL1, ING3, MAGEA2, TAF7, PAFAH1B1, FLI1, RAP1GAP2, MAGEA8, GIMD1, ERP27, OSBPL8, TFAP2C, SH3YL1, RAB28, SPIN1, UFL1, C2CD4C, MIER1, GABRR3, USP17L25, TMPRSS11GP, OXGR1, MIR369,
RFX6, FAM209B, EPHX4, TNFSF8, FOXB2, RAP2B, FAM171B, TAAR1, PIP4K2A, RANBP2, GLG1, MTBP, SPAG11B, ARL6IP6, CXCL12, BCL11B, SOX1, JAK1, PLEKHA8, MS4A3, MIR329-1, CTAGE6, CTAGE4, GPR87, ANKK1,
OR4F17, APMAP, IFNG-AS1, KRCC1, PCDHB10, ARHGDIB, MAP1LC3B2, LRRC66, USP17L20, TMLHE, MIR329-2, VPS13A, SIPA1L2, ZC3H14, ABRA, MEG3, GJD4, MAGEA1, TBL1X, TMEM178A, PCDHGB4, NCK2, RAB11FIP2, USP17L4, PCDHGA11,
MIR758, ROCK1, PCDHGC3, TTC12, PRR27, PDCD2, NCR1, MIA2, FSTL1, BBS10, SMYD1, LGALS9B, MAGEA9, PCDHGB5, MOXD1, TSTD3P, VIPR2, F8A3, TBPL1, USP17L10, BICD1, HTR3A, NDUFAF4, FOXD4L4, AGAP1,
STX3, MAGEA10, XPOT, FAM47A, DEFB106A, TSSK1B, RBMS1, CNOT3, MNS1, MIR485, CABS1, CADM1, PHF10, FGF13, ZBTB16, PCDHGC4, CLUH, MIR487B, MIR495, TEX9, USP17L18, GULP1, GALNT4, CA8, SMYD3,
LMO4, GAS1, MAMDC2, MIR670, HTR5A, MBNL2, MSRB2, MIR433, ALDH3A2, MIR412, SNX14, USP17L28, PCSK6, GTF2A1, TBP, RPL34, RTL1, OR5H8, DTX4, USP17L29, ABHD12, PKP4, MIR411, SESTD1, GTF2E1,
SPATA31A3, VSX1, MIR668, MIER2, POC1B, USP17L6P, MIR665, RERG, POC1B-GALNT4, SLC7A2, CCNY, PRSS3, MIR767, MAGEA9B, GNRHR, MIR654, PDGFRA, MRPL13, DEFB106B, PYGB, DEFB4B, HPS3, F8A2, SLC2A12, RPRM,
PDK4, MAP10, PCDHB14, SPATA31C2, RASSF10, HSD17B12, USP17L24, SPP1, KIF27, FOXD4, AIMP1, APLP2, KCNJ1, PXDN, ARL1, RAP2A, MYT1L, MIR134, SPATA31A5, AACS, RPS9, OOSP2, TTC17, CASS4, LENG1,
DEFB103A, USP28, MRPL16, PCDHGB8P, MAGEA3, LONRF1, MSANTD4, CST7, NECAB2, PAXIP1, CACNG6, MIR299, BACH2, KBTBD11, BTBD10, PFKP, EXOSC8, MIR376C, UBA6, IL9R, INVS, SPATA31A7, KCNQ3, MIR541, MS4A2,
USP17L30, SPO11, HS2ST1, MIR432, CSN1S2BP, MIR770, OXR1, P2RY1, BLOC1S6, ANO4, RAB2A, COL25A1, FAM162B, MIR105-2, TEX10, FOXD4L6, CXCL5, MEPE, GKAP1, MIR431, CAND1, HNRNPF, CETN2, PTAR1, USP17L8,
SEL1L, PSMD7, PSMA1, PPM1H, PRSS1, MIR105-1, MIR382, USP17L11, SNHG5, PTPRO, USP17L22, PRSS3P2, MIR494, TAAR5, ZNF22, ABHD17B, CXCL3, OR5H2, DRD2, PCDHB9, PCDHGA9, RAVER2, ATE1, GATA6, DYNC1I1,
PF4, TSSK1A, OC90, CCNC, TARM1, USP17L7, MIR154, DBX1, TEAD1, USP17L5, SUPT20H, LRRC10, CYP2R1, RSRC1, FRMD3, PELI2, DMP1, TGFBR3, GRIA4, OR5H15, SLC47A1, PRPF31, AKAP10, FGD4, TANK,
OSTC, FOXD4L1, DCDC2C, E2F3, F11, SMR3B, MSANTD3-TMEFF1, AMTN, USP17L12, DEFB103B, TSEN34, CTAGE1, CITED2, MIR377, AASDHPPT, FZD8, RASSF4, MIR409, RUFY1, PCDHGA5, PCDHGB1, NTPCR, WDR11, PDGFRL, NDNF,
EML5, IDNK, AIG1, SRGAP1, ATP2B1, DNM1L, NDUFB4, YARS2, NLGN1, LENG8, USP17L17, TLR3, DDX10, TTC27, ARHGEF10, LGALS9C, NAT1, MIR129-2, SPAG11A, CNOT7, PCDHB16, MIR204, ITGB6, USP17L21, CTAGE8,
APBA1, CLCA3P, PRUNE2, FOXD3, MTNR1A, MSGN1, UPP2, LILRA2, PDE3B, TAAR2, PNISR, PCDHB4, MIR127, EXOC5, ME1, CTAGE15, DNAJC19, DOK6, VSNL1, SETD3, GXYLT1, CLDN25, MAN2A1, TCF21, MAP1LC3B,
TMPRSS11F, PHACTR2, CARD11, RASGEF1A, ADI1, CLN8, CXCL2, OR1D5, STX7, RBM38, MIR380, LGALS9, MYCN, ZFP42, RABL3, RET, PDE6H, TRIML1, PRKG2, MS4A6E, DEFB107B, DEFB105B, SH3GLB1, SPATA31C1, GABRQ,
MIR337, GATM, LILRA3, ESYT2, MIR410, PEX5L, MIR136, MIR379, SPIC, ZCCHC14, MIR376B, ARMC3, USP17L3, MSANTD3, RWDD2A, ZDHHC2, SNRPA1, OTX2-AS1, YAF2, CXCL1, MAGEA11, USP17L27, MIR376A1, MIR323A, TIGD2,
SLC30A4, AMBN, GREM1, CLEC18C, USP13, PGM5, THUMPD2, GABRA3, SGCB, SLC38A8, ZMAT4, ALDH3A1, PRPF40A, TTC8, PON3, USP17L2, PPBP, OR1D4, MIR147B, DEFB105A, RPS7, NBEA, GYG1, OTX2, NNMT,
FABP1, PEX3, RNASEH1, MLF1, PTPN21, SPRY3, NDUFA3, UBQLN1, MPEG1, ETNPPL, MIR1197, SLC40A1, LILRA6, GCNT7, MED12L, MAGEA2B, BEGAIN, UXS1, PRICKLE1, TBL1XR1, ODAM, STK32B, FOXD4L5, TNFSF15, USP17L15,
NAT2, ENAM, LRRC58, KIAA1217, HECA, SYNCRIP, NAA30, SGK1, DIAPH1, ATP9B, ACVR1, ALG5, KBTBD3, CLEC18A, OR5H1, INSL5, TFPI, EBF2, ARHGAP32, ACP1, VAMP7, KIT, GINS1, MAGEA4, CYTL1,
GREB1L, PF4V1, BRI3BP, FAXC, DCUN1D4, TMEM72, MIR539, NFRKB, REXO2, SLC35F4, DNAAF1, USP17L1
